Organism: Homo sapiens
Source: ChEA3 tissue library, fibroblast
Content: genes co-expressed with the factor in samples of this tissue

Co-expressed genes (300):
C5AR1, CLEC7A, ZBTB8B, IKZF3, NUBPL, SPN, CHMP4C, CDC20B, RP13-198D9.4, SLC52A1, CRX, CTCFL, ZNF382, MDM4, ZNF844, GP2, PSPN, SH2D3A, ZNF99, ZNF713, NOS1, CATSPERG, C2orf68, TCF23, YWHAQP5,
ZNF793, RPS6KA5, RP11-515E23.1, KIR3DX1, ZNF665, MKRN9P, PLIN5, SLC22A9, CFAP221, TRIM73, PCDHB11, DRC8, FAM227A, RNFT2, RP5-1000K24.2, ERN2, ACKR2, CCL22, TRPM8, MIMS1, CARD14, C9orf85, HLA-DQB1, ZNF383, SGK3,
RP11-551L14.4, TMEM266, ZNF891, MYH7B, AC016712.1, RPH3A, MAST1, SLC36A2, ZNG1C, GABPB2, ZNF556, TAF8, ZNF570, C2orf81, ZNF726, ZBTB25, SLC30A2, SLC13A5, SIGLEC10, XKR5, ZNF557, ZNF320, ZC3H12D, LRG1, HSH2D,
ZNF442, NMNAT1, SLC16A10, CHST6, CHRNB4, SLC14A2, KCNK3, TM4SF19, PPM1K, GGT6, TRAPPC2, ANKUB1, ASRGL1, BRI3BP, GIPR, ATP1A4, ZNF19, ZBTB3, KCNV1, STKLD1, FN3K, ZNF284, DNAAF1, ZNF506, KCNJ5,
Z97634.3, CFAP92, MPV17L, HIF3A, RP11-307A17.2, SNX29P2, SPIB, TERB1, NKAP, ZNF283, ISLR2, IRF5, MAP4K1, GUSBP3, SLFN12L, FAM9C, METTL2A, RP11-1348G14.1, PDZD7, HAMP, CCDC200, ZFP82, NOTCH4, TSLIG1, BROX,
ANKS4B, CA5A, ZNF431, NPFFR1, CD22, ADGRF1, XKR4, FCAR, ADIPOQ, CACNG8, CEP43, CFAP97D1, NIBAN3, DOCK8-AS1, ZNF766, RP11-346I3.2, C6orf141, CCNB3P1, SPMIP5, SLC15A1, ZNF835, TATDN3, HRG, CYP2B7P, CCDC30,
CTC-454I21.3, ZNF969P, STRC, UNC13C, CRPPA, LAIR1, ZNF154, ABHD18, ZNF200, DCDC1, CD209, CHAF1B, APOBEC3A, LRRC36, MCF2L2, AC156455.2, ZNF562, CCDC88B, NCCRP1, NOTO, MRPS17P1, HRH4, NUGGC, SCN3B, ZMAT1,
FAM221A, MRLN, FLG2, PRRG4, RP11-111M22.2, DNAH2, CD84, CTD-2521M24.4, SLC25A16, SIGLEC15, RASGRP3, KIF6, RP11-248J23.5, OLA1P2, TNFRSF9, ADGRD2, RP11-809N15.3, ZNF843, SRARP, GRK4, CYP17A1, RP1-34L19.1, RP11-570L14.1, ZYG11A, MORN3,
MEIOC, SEC14L4, FCRL2, BAG4, ZNF790, UBXN2A, AC007040.11, SLC19A3, CCDC163, LILRA2, SLC29A4, KCNH6, DMAC2L, DDX50P1, BCAS1, ZNF345, ESR2, UGT1A1, NLRP12, CYP1A2, STRN3, PCDH11Y, SCAND2P, LYRM7, ZNF527,
SPIRE2, MYO15A, GPALPP1, KIN, CR1, FRRS1L, VENTXP4, ZNF492, ANKS1B, SLC1A6, TIPE1, NR1I3, MRPL42, RP11-503N18.5, ATP6V0D2, RBFOX3, MYLK3, RP5-961K14.2, TNFSF13B, KCNA7, MTCO1P25, WNT9B, NEK5, PLEKHD1, ZNG1E,
ZNF595, CYP46A1, MAP3K15, ZNF674, MAB21L3, SLC35E3, RP11-646I6.3, KAT7, ALDH6A1, ELAPOR1, FBXO48, ZFP14, ZNF169, KCNE1, MLXIPL, SCYL3, GFI1B, MYO3B, BNIP3P28, HINFP, ADAM29, PIGR, RP11-58E21.1, ZNF321P, CEACAM22P,
RRN3P3, POU2AF1, BICDL1, MED31, CCDC122, TLCD3B, SLC26A8, KLRD1, METTL2B, EFCAB11, HCAR1, SLC51A, PMCHL2, SLC5A5, SYT12, CYP4F3, TSLIG3C, ZNF681, ZNF714, NCMAP, PTAFR, SYT5, IL7, KNG1, CELA2A

Transcription factor: ZNF566 (zinc finger protein 566)
